# Cerebrooculofacioskeletal Syndrome

Organism: Homo sapiens
Source: Harmonizome dataset DisGeNET Gene-Disease Associations
Set type: disease
Association: gene-disease associations curated from genetic association studies
Measurement: genetic association by data aggregation from genome-wide association and other genetic association studies

Genes (8):
- BIVM-ERCC5 (BIVM-ERCC5 readthrough)
- CSH1 (chorionic somatomammotropin hormone 1)
- CSH2 (chorionic somatomammotropin hormone 2)
- ERCC1 (ERCC excision repair 1, endonuclease non-catalytic subunit)
- ERCC2 (ERCC excision repair 2, TFIIH core complex helicase subunit)
- ERCC3 (ERCC excision repair 3, TFIIH core complex helicase subunit)
- ERCC5 (ERCC excision repair 5, endonuclease)
- ERCC6 (ERCC excision repair 6, chromatin remodeling factor)

Link: https://www.disgenet.org/browser/0/1/0/C1851443
